# Dermal sinus tract

Organism: Homo sapiens
Source: Human Phenotype Ontology gene annotations

A dermal sinus tract is an abnormality present at birth over the dorsal midline where an abnormal epithelialized connection from the skin tracks inwards towards the spine, most commonly seen in the lumbosacral region.

Genes with this phenotype in their diseases (2):
- FOXI3 (forkhead box I3): craniofacial microsomia 2 (OMIM:620444, 1/10)
- VANGL1 (VANGL planar cell polarity protein 1): familial caudal dysgenesis (OMIM:600145, 1/4)

Identifier: HP:0020223
Parent terms: is a Closed neural tube defect
